# ERLOTINIB

Organism: Homo sapiens
Source: Harmonizome dataset DGIdb Drug Targets 2026
Set type: drug
Association: protein-drug associations by data aggregation and curation
Measurement: association by data aggregation

Genes (57):
- USP36 (ubiquitin specific peptidase 36)
- UHRF1 (ubiquitin like with PHD and ring finger domains 1)
- NUP62 (nucleoporin 62)
- ARF1 (ARF GTPase 1)
- DVL2 (dishevelled segment polarity protein 2)
- FH (fumarate hydratase)
- EGFR (epidermal growth factor receptor)
- DDR2 (discoidin domain receptor tyrosine kinase 2)
- MAP3K1 (mitogen-activated protein kinase kinase kinase 1)
- CBL (Cbl proto-oncogene)
- NF2 (NF2, moesin-ezrin-radixin like (MERLIN) tumor suppressor)
- APC (APC regulator of Wnt signaling pathway)
- HIPK4 (homeodomain interacting protein kinase 4)
- KRAS (KRas proto-oncogene, GTPase)
- MKNK2 (MAPK interacting serine/threonine kinase 2)
- PKN2 (protein kinase N2)
- NF1 (neurofibromin 1)
- FGFR4 (fibroblast growth factor receptor 4)
- SLCO2B1 (solute carrier organic anion transporter family member 2B1)
- LTK (leukocyte receptor tyrosine kinase)
- FRK (fyn related Src family tyrosine kinase)
- ERBB4 (erb-b2 receptor tyrosine kinase 4)
- MINK1 (misshapen like kinase 1)
- CYP3A5 (cytochrome P450 family 3 subfamily A member 5)
- BRAF (B-Raf proto-oncogene, serine/threonine kinase)
- SLK (STE20 like kinase)
- MET (MET proto-oncogene, receptor tyrosine kinase)
- HLA-DRB1 (major histocompatibility complex, class II, DR beta 1)
- PRKD2 (protein kinase D2)
- ABCG2 (ATP binding cassette subfamily G member 2 (JR blood group))
- AKT1 (AKT serine/threonine kinase 1)
- BLK (BLK proto-oncogene, Src family tyrosine kinase)
- LYN (LYN proto-oncogene, Src family tyrosine kinase)
- UGT1A1 (UDP glucuronosyltransferase family 1 member A1)
- PTEN (phosphatase and tensin homolog)
- ROS1 (ROS proto-oncogene 1, receptor tyrosine kinase)
- CLK4 (CDC like kinase 4)
- SYK (spleen associated tyrosine kinase)
- ERBB3 (erb-b2 receptor tyrosine kinase 3)
- ALK (ALK receptor tyrosine kinase)
- IGF1R (insulin like growth factor 1 receptor)
- AURKB (aurora kinase B)
- MAPK1 (mitogen-activated protein kinase 1)
- ERBB2 (erb-b2 receptor tyrosine kinase 2)
- ABL1 (ABL proto-oncogene 1, non-receptor tyrosine kinase)
- RET (ret proto-oncogene)
- ABCB1 (ATP binding cassette subfamily B member 1)
- FLT4 (fms related receptor tyrosine kinase 4)
- FLT1 (fms related receptor tyrosine kinase 1)
- PIK3CA (phosphatidylinositol-4,5-bisphosphate 3-kinase catalytic subunit alpha)
- JAK2 (Janus kinase 2)
- KDR (kinase insert domain receptor)
- YES1 (YES proto-oncogene 1, Src family tyrosine kinase)
- TP53 (tumor protein p53)
- CYP1A2 (cytochrome P450 family 1 subfamily A member 2)
- CYP3A4 (cytochrome P450 family 3 subfamily A member 4)
- AR (androgen receptor)

Link: https://dgidb.org/results?searchType=drug&searchTerms=ERLOTINIB
